# MP_INCREASED_UNSATURATED_FATTY_ACIDS_LEVEL

Organism: Mus musculus
Source: MSigDB 2026.2.Mm, Mammalian Phenotype Ontology

elevated concentration of unsaturated aliphatic monocarboxylic acids derived from or contained in esterified form in an animal or vegetable fat, oil or wax; unsaturated fatty acids commonly have a chain of 4 to 28 carbons which possess one or more double or triple bonds between carbon atoms

Members (8):
Acadl Arv1 Ccar2 Ces1g Eci1 Elovl2 Mfsd2a Neu4

Exact source: MP:0005283
